# regulation of GTPase activity (GO:0043087)

Organism: Caenorhabditis elegans
Source: WormEnrichr library GO Biological Process GeneRIF
Set type: genes linked to the term through PubMed papers that mention both

Genes (54):
rab-10, rab-7, tub-1, clp-1, lin-1, let-502, eps-8, rab-5, hgrs-1, unc-73, let-23, daf-18, lin-35, lin-12, rom-1, dma-1, lin-45, let-60, ain-1, rho-1, mig-2, ric-8, crml-1, ced-12, mrck-1,
tbc-8, unc-116, rab-11.1, rhgf-2, sorf-1, rab-6.2, gpa-16, mtm-1, sphk-1, rbg-3, cdc-42, ser-7, lin-39, lov-1, grk-2, ced-10, ced-5, unc-43, pkd-2, rei-1, gdi-1, dop-3, egl-30, stam-1, ksr-1,
rin-1, lst-4, sorf-2, nca-2
